# MXD1 (MAX dimerization protein 1)

Organism: Homo sapiens
Source: ChEA3 tissue library, hematopoietic
Content: genes co-expressed with the factor in samples of this tissue

Co-expressed genes (300):
ADGRG3, MMP25, AQP9, RP1-229K20.5, C5AR1, ACSL1, G0S2, LRRC4, CLEC4D, ZDHHC18, PELI1, IVNS1ABP, RPL9P33, VNN2, NAMPT, FOSL2, GPR84, LIPN, ZC3H12A, RP1-229K20.9, RP11-379K17.9, IRS2, GJB6, ITGAM, FMNL1,
S100A8, TREM1, TREML5P, ADAM8, S100P, SLC6A6, ARG1, THEMIS2, CA4, NCF2, PROK2, CXCL8, S100A9, P2RY13, STX11, FCAR, ARRB2, TLR2, ATG2A, CDA, PLEKHO2, CSF3R, NFKBIA, JUNB, RNF19B,
SUMO1P1, LMTK1, MNDA, EHD1, SLC15A3, IL18RAP, NLRP9P1, AC006946.12, MCL1, AC008984.7, BCL6, ADGRE3, ADORA2A, ZFP36, GLT1D1, FPR1, PPP1R15A, SNX18, ANKRD34B, POU5F1P3, MCEMP1, RNF166, CH17-296N19.1, CYP4F3, VSIR,
ARL8A, EFHD2, PPP1R15B, IL1RN, PLBD1, BCL2A1, TMEM170B, PADI4, TLR4, GCA, PLPPR2, DUSP1, TNFAIP3, CSGALNACT2, PFKFB3, FBRS, OSM, TRIB1, RP11-925D8.3, ULK1, PADI2, BST1, NFAM1, TGM3, ELF4,
EVI2B, LRRK2, ANXA1, CYBB, BCL3, RNF149, KRT23, MYO1F, SIRPB1, PREX1, GABARAPL1, ALOX5AP, RELT, SBNO2, FCN1, VASP, MTND5P32, PHF1, CSRNP1, ORM1, CYP4F10P, CXCR1, ITPRIP, PXN, CEACAM3,
SPI1, LTF, MIDN, MGAM, A3GALT2, ABTB1, FCGR3B, JDP2, MYADM, DEDD2, FGR, OR56A7P, DRC1, C3AR1, NCF1C, B4GALT5, NFKBIZ, RAB19, NFIL3, AP5B1, CEBPB, DENND3, CRISP3, BTG1, PER1,
NINJ1, HLA-C, RIN3, TLR8, MMP9, NBEAL2, IL1R2, MEGF9, SIRPA, RFLNB, AC093162.5, RP11-47G11.2, RARA, LLNLF-173C4.2, RAB8B, HLX, CARD19, HLA-B, FPR2, LYZ, PNPLA2, ITGB2, ITM2B, S100A12, CTD-3093B17.2,
LASP1, KLF6, LLNLF-176F2.1, ZBTB7B, RP1-161N10.1, GMIP, MAPKAPK2, PIK3R5, ANXA3, CHMP4B, GTPBP1, KIF21B, TREML2, LCN2, IFNGR1, STK17B, CICP4, BMX, RASSF5, TMEM89, CCNL1, HK3, ZFAND5, CDKN2D, IQSEC1,
KLF2, TNFAIP2, SLC9A8, PGLYRP1, NLRC4, APOBR, GRK6, PIM3, GLUL, SERPINA1, LIPM, CCIN, TNFRSF10C, HP, CLEC12B, TGOLN2, KLF13, SIGLEC14, RAB27A, DYSF, STIMATE-MUSTN1, AOC2, OR52K3P, SRGN, PYGL,
PHC2, TMEM127, RAB31, CRISP2, PTP4A1, TP53INP2, SIRPD, ALOX5, FRAT1, MBD6, CKAP4, LITAF, KCNK7, NLRP3, B3GNT5, N4BP1, ASTL, SLED1, CFAP144P2, BPI, GADD45B, PLK3, STX3, BTNL8, CSTA,
EMB, CCDC88B, CDC42, GCSHP4, ORM2, BHLHE40, ARAP3, ABHD5, FURIN, CTSS, RRP12, SPATA20P1, KDM6B, DAZAP2, SGK1, SIGLEC5, DEFA8P, MARK2, NECAB2, CXCR2, BASP1, LILRA3, UPP1, CD93, ZNF467,
CNN2, FUT4, NADK, ANKRD13D, MAP3K3, ATP11B, TCIRG1, TAAR1, RP11-317B3.2, SOCS3, PLB1, IL17RA, CRTC2, PLAUR, AMPD2, SERTAD2, PPP1R3D, WAS, IER2, FYB1, RGL4, ZYX, VNN3P, MTCYBP23, TMCC3
